relapsing-remitting multiple sclerosis
Xenopus tropicalis, Alliance of Genome Resources disease annotations

A multiple sclerosis that is characterized by relapse (attacks of symptom flare-ups) followed by remission (periods of recovery). Symptoms may vary from mild to severe, and relapses and remissions may last for days or months. More than 80 percent of people who have MS begin with relapsing-remitting cycles.

Identifier: DOID:2378
Synonyms: Acute Relapsing Multiple Sclerosis; Relapsing-remitting MS; RRMS
Parent terms: is a multiple sclerosis
Evidence codes: IEA electronic annotation

Associated genes (22):
- timd4 (T cell immunoglobulin and mucin domain containing 4): marker via orthology, IEA based on HAVCR1 (Hsa)
- apoa4 (apolipoprotein A4): marker via orthology, IEA based on APOA4 (Hsa)
- cd36l (CD36 molecule (thrombospondin receptor)-like): marker via orthology, IEA based on CD36 (Hsa)
- serpine1 (serpin peptidase inhibitor, clade E (nexin, plasminogen activator inhibitor type 1), member 1): marker via orthology, IEA based on SERPINE1 (Hsa)
- mmp9.2 (matrix metallopeptidase 9 gene 2): marker via orthology, IEA based on MMP9 (Hsa)
- nefh (neurofilament heavy chain): marker via orthology, IEA based on NEFH (Hsa)
- grn (granulin): marker via orthology, IEA based on GRN (Hsa)
- cd36 (CD36 molecule (CD36 blood group)): marker via orthology, IEA based on CD36 (Hsa)
- hspa8 (heat shock protein family A (Hsp70) member 8): marker via orthology, IEA based on HSPA8 (Hsa)
- nog (noggin): marker via orthology, IEA based on NOG (Hsa)
- LOC101732468 (hepatitis A virus cellular receptor 1 homolog): marker via orthology, IEA based on HAVCR1 (Hsa)
- XB5763442 (provisional ortholog of chitinase acidic): marker via orthology, IEA based on CHIA (Hsa)
- adamts14 (ADAM metallopeptidase with thrombospondin type 1 motif 14): implicated via orthology, IEA based on ADAMTS14 (Hsa)
- timp1 (TIMP metallopeptidase inhibitor 1): marker via orthology, IEA based on TIMP1 (Hsa)
- LOC100494223 (protein S100-B): marker via orthology, IEA based on S100B (Hsa)
- LOC100488536 (hepatitis A virus cellular receptor 1 homolog): marker via orthology, IEA based on HAVCR1 (Hsa)
- cd80 (CD80 molecule): marker via orthology, IEA based on CD80 (Hsa)
- mmp19 (matrix metallopeptidase 19): marker via orthology, IEA based on MMP19 (Hsa)
- nefl (neurofilament light chain): marker via orthology, IEA based on NEFL (Hsa)
- ctss (cathepsin S): marker via orthology, IEA based on CTSS (Hsa)
- klc1 (kinesin light chain 1): implicated via orthology, IEA based on KLC1 (Hsa)
- fas (Fas cell surface death receptor): implicated via orthology, IEA based on FAS (Hsa)
